positive regulation of monocyte chemotactic protein-1 production
Rattus norvegicus, Gene Ontology annotations

Any process that activates or increases the frequency, rate, or extent of production of monocyte chemotactic protein-1.

Identifier: GO:0071639
Synonyms: positive regulation of CCL2 production; positive regulation of MCP-1 production
Parent terms: is a positive regulation of chemokine production; is a regulation of monocyte chemotactic protein-1 production
Regulates: positively regulates monocyte chemotactic protein-1 production
Aspect: biological process
Evidence codes: IDA direct assay; IEA electronic annotation; ISO sequence orthology

Genes annotated directly (4):
- Trpv4 (transient receptor potential cation channel, subfamily V, member 4): involved in, IEA; ISO
- Camp (cathelicidin antimicrobial peptide): involved in, IDA PMID:24990383
- Mcoln2 (mucolipin TRP cation channel 2): acts upstream of or within, ISO
- Ager (advanced glycosylation end product-specific receptor): acts upstream of or within, ISO

Genes annotated directly: involved in, ISO (14):
Mir92a2, Oas3, Lgals5, Hmgb1, Selenok, Il1b, Twist1, Adipoq, Oas1a, Cd84, Clec7a, Mir92a1, Syk, Nod2
